Organism: Saccharomyces cerevisiae S288C
Source: Gene Ontology annotations
Aspect: biological process
Evidence codes: IEA electronic annotation

Genes annotated directly (1):
- SPT5: involved in, IEA

Further genes annotated to more specific terms (78):
VPS34 EAF7 RSC6 NOT3 YKE2 BUD27 CTR9 EAF5 XRN1 CTK3 RAT1 RTF1 SRB7 PAF1 MOT2 RPT4 RPH1 SOH1 CTK1 CTK2 SUB1 THO2 CDC73 HMT1 SRB6
JHD1 VPS15 ESA1 CET1 CDC36 SGV1 KIN28 FKH1 CDC39 NOT5 GIM3 GAL11 ROX3 SPT4 MED7 MED2 EAF3 NPL3 YNG1 FKH2 RGR1 MED11 GCN5 BUR2 NAP1
SPN1 MED4 RPT6 MED1 NUT1 LEO1 CAF40 TFG1 SPT6 PFD1 POP2 MTF1 SRB4 SRB5 CSE2 GIM5 SRB2 MED6 PDP3 PGD1 ASF1 SIN4 CAF130 CCR4 HPR1
DST1 MED8 NUT2

GO term: regulation of DNA-templated transcription elongation
Any process that modulates the frequency, rate or extent of transcription elongation, the extension of an RNA molecule after transcription initiation and promoter clearance by the addition of ribonucleotides catalyzed by a DNA-dependent RNA polymerase.
Identifier: GO:0032784
Synonyms: regulation of DNA-dependent transcription, elongation; regulation of DNA-templated transcription, elongation; regulation of transcription elongation, DNA-dependent
Parent terms: is a regulation of DNA-templated transcription
Regulates: regulates DNA-templated transcription elongation
Child terms with annotated genes: negative regulation of DNA-templated transcription, elongation (4); positive regulation of DNA-templated transcription, elongation (76); regulation of transcription elongation by RNA polymerase II (71); regulation of transcription elongation by RNA polymerase I (10)
